Wnt signalosome
Xenopus laevis, Gene Ontology annotations

A multiprotein protein complex containing membrane-localized Wnt receptors and cytosolic protein complexes, which is capable of transmitting the Wnt signal. Contains at least a Wnt protein, LRP5 or LRP6, a member of the Frizzled (Fz) family, Axin and and a Dishevelled (DVL) protein.

Identifier: GO:1990909
Synonyms: LRP5/6 signalosome; Wnt signalosome complex; Wnt-LRP5/6 signalosome
Parent terms: is a protein-containing complex
Aspect: cellular component
Evidence codes: IEA electronic annotation

Genes annotated directly (2):
- adgra2.L (adhesion G protein-coupled receptor A2 L homeolog): part of, IEA
- adgra2.S (adhesion G protein-coupled receptor A2 S homeolog): part of, IEA
